Inhibitory Neuron Entorhinal Cortex Human
Homo sapiens, Enrichr library CellMarker 2024

Set type: marker genes of a cell type
Resource: http://bio-bigdata.hrbmu.edu.cn/CellMarker/

Genes (17):
CALB2, CCK, CRHBP, GAD1, MB, NDNF, NOS1, NPY, PDYN, PNOC, RELN, SST, TAC1, TAC3, TH, TIPE3, VIP
